Organism: Mus musculus
Source: Mouse Genome Informatics, Mammalian Phenotype annotations of single-gene genotypes

Genes whose perturbation gives this phenotype (8):
- Arl6 (ADP-ribosylation factor-like 6): Arl6<tm2Vcs>/Arl6<tm2Vcs> PMID:27170093
- Gsc (goosecoid homeobox): Gsc<tm1Pgr>/Gsc<tm1Pgr> PMID:9533949
- Memo1 (mediator of cell motility 1): Memo1<m1Will>/Memo1<m1Will> PMID:26746790
- Mn1 (Mn1 proto-oncogene, transcriptional regulator): Mn1<tm1Ecz>/Mn1<tm1Ecz> PMID:15870292; Mn1<tm1Ecz>/Mn1<+> PMID:15870292
- Mks1 (MKS transition zone complex subunit 1): Mks1<krc>/Mks1<krc> PMID:19776033
- Vax1 (ventral anterior homeobox 1): Vax1<tm1Pgr>/Vax1<tm1Pgr> PMID:28771384
- Chrd (chordin): Chrd<tm1Emdr>/Chrd<tm1Emdr> PMID:12810603
- Alx1 (ALX homeobox 1): Alx1<em1Jian>/Alx1<em1Jian> PMID:35127681

Phenotype: presphenoid bone hypoplasia
decrease in the number of normal cells in normal arrangement in the presphenoid bone, typically resulting in decreased size
Identifier: MP:0004450
Synonyms: hypoplastic presphenoid bone
Parent terms: is a small presphenoid bone; is a facial bone hypoplasia
